Set: MP_INCREASED_BODY_LENGTH
Species: Mus musculus
Database: MSigDB 2026.2.Mm, Mammalian Phenotype Ontology
Description: increased measure of the head and trunk (head, thorax and abdomen) in the rostral-caudal direction
Exact source: MP:0001257

Members (77):
- Fgfr4 (fibroblast growth factor receptor 4)
- Txndc16 (thioredoxin domain containing 16)
- Lepr (leptin receptor)
- Ankrd26 (ankyrin repeat domain 26)
- a (nonagouti)
- Ankrd9 (ankyrin repeat domain 9)
- Rdh1 (retinol dehydrogenase 1 (all trans))
- Prlhr (prolactin releasing hormone receptor)
- Gcg (glucagon)
- Nhp2 (NHP2 ribonucleoprotein)
- Cep19 (centrosomal protein 19)
- Acbd5 (acyl-Coenzyme A binding domain containing 5)
- Lta (lymphotoxin A)
- Spin4 (spindlin family, member 4)
- Trim8 (tripartite motif-containing 8)
- Dis3l2 (DIS3 like 3'-5' exoribonuclease 2)
- Mrap2 (melanocortin 2 receptor accessory protein 2)
- Lep (leptin)
- Kng2 (kininogen 2)
- Cpe (carboxypeptidase E)
- Pnpla1 (patatin-like phospholipase domain containing 1)
- Lingo2 (leucine rich repeat and Ig domain containing 2)
- Prss53 (serine protease 53)
- Smg1 (SMG1 nonsense mediated mRNA decay associated PI3K related kinase)
- Insig2 (insulin induced gene 2)
- 4931422A03Rik (RIKEN cDNA 4931422A03 gene)
- Pomc (pro-opiomelanocortin-alpha)
- Acot8 (acyl-CoA thioesterase 8)
- Cbx7 (chromobox 7)
- Acat2 (acetyl-Coenzyme A acetyltransferase 2)
- Il1r1 (interleukin 1 receptor, type I)
- Adprs (ADP-ribosylserine hydrolase)
- Fahd2a (fumarylacetoacetate hydrolase domain containing 2A)
- Arnt2 (aryl hydrocarbon receptor nuclear translocator 2)
- Rnd2 (Rho family GTPase 2)
- Sult2a8 (sulfotransferase family 2A, dehydroepiandrosterone (DHEA)-preferring, member 8)
- Snx11 (sorting nexin 11)
- Ppp1r3a (protein phosphatase 1, regulatory subunit 3A)
- Fgf21 (fibroblast growth factor 21)
- Hltf (helicase-like transcription factor)
- Serpinb7 (serine (or cysteine) peptidase inhibitor, clade B, member 7)
- Tnf (tumor necrosis factor)
- Mrps17 (mitochondrial ribosomal protein S17)
- Stc2 (stanniocalcin 2)
- Spn (sialophorin)
- Fgl1 (fibrinogen-like protein 1)
- Esr2 (estrogen receptor 2 (beta))
- Ebf4 (early B cell factor 4)
- Txndc2 (thioredoxin domain containing 2 (spermatozoa))
- Lta4h (leukotriene A4 hydrolase)
- Synm (synemin, intermediate filament protein)
- Trpm6 (transient receptor potential cation channel, subfamily M, member 6)
- Lrrc3 (leucine rich repeat containing 3)
- Sel1l2 (sel-1 suppressor of lin-12-like 2 (C. elegans))
- Otp (orthopedia homeobox)
- Jarid2 (jumonji and AT-rich interaction domain containing 2)
- Sim1 (single-minded family bHLH transcription factor 1)
- M1ap (meiosis 1 associated protein)
- Sqstm1 (sequestosome 1)
- Med28 (mediator complex subunit 28)
- Kdm4b (lysine (K)-specific demethylase 4B)
- Arhgap18 (Rho GTPase activating protein 18)
- Etl4 (enhancer trap locus 4)
- Socs2 (suppressor of cytokine signaling 2)
- Rnf31 (ring finger protein 31)
- Ecrg4 (ECRG4 augurin precursor)
- Uso1 (USO1 vesicle docking factor)
- Mob1a (MOB kinase activator 1A)
- Zhx3 (zinc fingers and homeoboxes 3)
- Col1a1 (collagen, type I, alpha 1)
- Mc4r (melanocortin 4 receptor)
- Sergef (secretion regulating guanine nucleotide exchange factor)
- Npr3 (natriuretic peptide receptor 3)
- Hpdl (4-hydroxyphenylpyruvate dioxygenase-like)
- Commd3 (COMM domain containing 3)
- Lyz3 (lysozyme 3)
- Lyrm2 (LYR motif containing 2)
